Set: Toll Like Receptor 3 (TLR3) Cascade
Species: Homo sapiens
Database: Harmonizome dataset Reactome Pathways 2024
Link: https://reactome.org/PathwayBrowser/#/R-HSA-168164
Set type: pathway
Association: protein-pathway associations from curated pathways
Measurement: association by literature curation

Genes (105):
AGER ALPK1 APP ATF1 ATF2 BIRC2 BIRC3 BTRC CASP8 CHUK CREB1 CUL1 DUSP3 DUSP4 DUSP6 DUSP7 ELK1 FADD FBXW11 FOS HMGB1 IKBIP IKBKB IKBKE IKBKG
IRAK1 IRAK2 IRF3 IRF7 JUN LRRC14 MAP2K1 MAP2K3 MAP2K4 MAP2K6 MAP2K7 MAP3K7 MAP3K8 MAPK1 MAPK10 MAPK11 MAPK14 MAPK3 MAPK7 MAPK8 MAPK9 MAPKAPK2 MAPKAPK3 MEF2A MEF2C
N4BP1 NFKB1 NFKB2 NFKBIA NFKBIB NKIRAS1 NKIRAS2 NLRC5 NLRX1 NOD1 NOD2 OPTN PPP2CA PPP2CB PPP2R1A PPP2R1B PPP2R5D RELA RIPK1 RIPK2 RIPK3 RPS27A RPS6KA1 RPS6KA2 RPS6KA3
RPS6KA5 S100A12 S100B SAA1 SARM1 SKP1 TAB1 TAB2 TAB3 TANK TBK1 TICAM1 TIFA TLR3 TNIP2 TP53 TRAF2 TRAF3 TRAF6 UBA52 UBB UBC UBE2D1 UBE2D2 UBE2D3
UBE2N UBE2V1 USP14 USP18 VRK3
